# Rhinosinusitis, Allergic Fungal

Organism: Homo sapiens
Source: Rat Genome Database disease ontology annotations
Evidence codes: IAGP association of genotype and phenotype

Inflammation of the NASAL MUCOSA in the NASAL CAVITIES and in one or more of the PARANASAL SINUSES due to an allergic reaction to aerosolized environmental fungi, usually of the dematiaceous species, in an immunocompetent host.

Genes annotated directly (1):
- HLA-DQB1 (major histocompatibility complex, class II, DQ beta 1): IAGP PMID:15577839

Identifier: DOID:9000877
Synonyms: AFRS
Parent terms: is a Allergic Rhinosinusitis
